Transcription factor AP-1 (JUN)
Therapeutic Target Database, discontinued target

Gene: JUN
Synonyms: V-jun avian sarcoma virus 17 oncogene homolog; Proto-oncogene c-jun; P39; C-jun proto-oncogene; Activator protein-1; Activator protein 1; AP1; AP-1 transcription factor
Class: Basic leucine zipper bZIP
Function: Promotes activity of NR5A1 when phosphorylated by HIPK3 leading to increased steroidogenic gene expression upon cAMP signaling pathway stimulation. Involved in activated KRAS-mediated transcriptional activation of USP28 in colorectal cancer (CRC) cells. Binds to the USP28 promoter in colorectal cancer (CRC) cells. Transcription factor that recognizes and binds to the enhancer heptamer motif 5'-TGA[CG]TCA-3'.

Drugs by highest clinical status
Discontinued in Phase 2: T-5224 (inhibitor)
Investigative: PNRI-299 (inhibitor); TAM-67 (inhibitor); TWS-119 (inhibitor)
